Organism: Homo sapiens
Source: ChEA3 tissue library, heart
Content: genes co-expressed with the factor in samples of this tissue

Co-expressed genes (300):
PRPF8, SETD2, SYNRG, CHD8, MED1, ANKRD17, XPO7, EMSY, BAZ1B, ZNF532, SEC24B, ERC1, SP1, RPRD2, KANSL1, FAM193A, NIPBL, TNKS, SIN3A, PAXIP1, NUP153, MTOR, HEATR6, ZNF445, CKAP5,
ZNF587, HTT, ICE1, TTC17, PHF12, FOXJ3, CHD6, ARHGAP32, NCOA6, ZNF592, SUDS3, RBM33, SMC1A, CHD2, CTNND1, GATAD2B, DROSHA, IPO9, TJP1, NFYA, RAD54L2, PHACTR4, NR2C2, POGK, ZNF507,
ZNF207, RNF38, MED12, RBSN, TTI1, FAM120B, CBFA2T2, ABI2, ZSCAN25, THRAP3, NUP98, NCBP3, ATF7IP, BTBD7, ZCCHC14, CTCF, CEP95, MRTFB, ARID2, ZNF623, GON4L, HUWE1, SUPT20H, PBX1, TCF12,
ATXN2, ZBTB34, TP53BP1, ZKSCAN8, AMER1, USP7, GPATCH8, DMTF1, R3HDM1, TTC28, SIMC1, ZNF7, SCAF8, CDK5RAP2, ZNF236, TNRC6A, ZNF134, ZNF606, VEZT, LATS1, HIVEP1, ZKSCAN3, RBM26, PUM1, S100PBP,
HIP1, TUT4, RFX7, DICER1, CRKL, MLLT10, RCOR1, NCBP1, N4BP1, PRR14L, NOL9, SON, PRDM10, NSD3, ETV3, PCDHGB7, MSL2, RNF111, KMT5B, QSER1, ZFR, RREB1, MTNAP1, CDK13, TARBP1,
RBM12, CAPRIN1, BCAS3, TCF20, DCAF7, SNRNP200, ZFYVE26, ZSCAN29, TPP2, WDR27, TLK2, CAMSAP1, UBN2, KIAA0753, SPTAN1, EIF4G2, UBE4A, BRD8, GEMIN5, SLX4IP, SPIN1, SENP5, ZFYVE9, DCAF1, TOPBP1,
CEP89, DEPDC5, BMPR1A, ZMYND8, CELF1, WDR19, PRDM15, ICE2, FUBP1, ZNF35, POLR2D, TAMM41, OGT, SSBP2, U2SURP, MAGI3, MED17, RBFOX2, TMED8, MPHOSPH9, LARP1, TPR, NUP188, SOCS7, PRRC2C,
AGO1, RBM28, ARHGEF11, WDR20, GPALPP1, DHX8, MCM8, GIGYF2, BCL9, KCTD3, ACACA, ZNF426, ZBED4, ATP6V0A2, MAP3K4, SECISBP2, MSH5, REST, WAPL, PIK3C3, PHF20, TFDP2, PIK3R4, SETDB1, UBR5,
OTUD3, SMC3, PDS5B, PWWP2A, CPSF6, WAC, TCERG1, SPG11, TNRC6C, LUC7L, CASP2, ECD, POLR3C, NUP155, CCNT2, DIDO1, SAP130, SERTAD2, TRMT10B, AMBRA1, ZXDC, MBD5, RFFL, CNOT1, PPP4R3A,
FARP2, EPC2, PIP4K2B, AHCTF1, MAP2K4, IREB2, ZFP62, ZNF776, RBM23, JMJD1C, MDM4, TCEANC2, CSPP1, RNF34, LARS1, HIPK1, MTPAP, DNAJC16, YEATS2, MED14, GALC, KDM6A, SF3B1, ANGEL2, ZNF516,
RTTN, BOD1L1, ZSCAN22, DDX55, UTP20, ZNF621, RPL32P3, ULK2, TUBGCP4, ZMYM4, DUSP16, FBXO34, LRCH1, ZSCAN9, TNKS2, LUZP1, UBXN7, CNTRL, RAPGEF6, PRP4K, OTUD4, TP53BP2, DDX42, KDM3B, ALG9,
UBE4B, WDR35, INPP4A, CSTF1, TBC1D5, DDX17, POLR3B, DDX18, NUP160, ITSN1, MAGI1, MED23, SMYD4, USP42, HPS4, TEAD1, SLC60A2, NFRKB, CHAMP1, LRP6, CCDC6, ASXL1, NOL8, LPIN2, AFF1

Transcription factor: ZNF318 (zinc finger protein 318)
